Organism: Drosophila melanogaster
Source: FlyBase phenotype annotations (phenotypic class, or the anatomical structure affected)

Genes whose perturbation gives this phenotype (1):
- side (sidestep): side<D609> PMID:11301002

Further genes annotated to more specific terms (1):
- Sema2a (Semaphorin 2a)

Phenotype: larval A1-7-innervating VO2 motor neuron
RP1 motor neuron of A1-7. Its dendritic arborization occupies the lateral domain of the ventral nerve cord neuropil. It exits the ventral nerve cord via the anterior root of the intersegmental nerve and innervates the VO2 muscle (Mauss et al., 2009) via type Ib boutons. Its cell body is located in the segment anterior to the muscle it innervates (Landgraf et al., 1997). During metamorphosis, these neurons that have cell bodies in the metathoracic or abdominal 1 neuromeres are re-targeted to innervate temporary eclosion muscle VL2 and become adult persistent motor neuron 14-Ib (Banerjee et al., 2016). The abdominal 2 and 3 neurons die during metamorphosis (Banerjee et al., 2016).
Identifier: FBbt:00002199
Synonyms: A1-7 MN14-Ib
Parent terms: is a larval VO2 motor neuron; is a abdominal segment motor neuron; is a larval lateral A1-7-innervating ISN motor neuron
Child terms with annotated genes: larval VO2 motor neuron of metathoracic neuromere (1); larval VO2 motor neuron of abdominal 1 neuromere (1)
